GO term: radial spoke
Species: Drosophila melanogaster
Database: Gene Ontology annotations
Description: Protein complex that links the outer microtubule doublet of a 9+2 type ciliary or flagellar axoneme with the sheath that surrounds the central pair of microtubules. Composed of a stalk that attaches to each doublet microtubule and a globular structure (spoke head) that projects toward the central pair of microtubules.
Identifier: GO:0001534
Parent terms: is a protein-containing complex; part of axoneme
Aspect: cellular component
Evidence codes: IEA electronic annotation

Genes annotated directly (1):
- Rsph4a (Radial spoke head protein 4a): part of, IEA
